Gene set: ntera2
Species: Homo sapiens
Database: Harmonizome dataset HPA Cell Line Gene Expression Profiles
Description: A human embryonal carcinoma (EC) stem cell line used as a model system for the study of neuronal differentiation (Experimental Factor Ontology, EFO_0002959)
Set type: cell line
Association: gene-cell line associations by differential expression of gene across cell lines
Measurement: gene expression by RNA-seq

High expression (1201):
TDRD12, AURKC, NUTM2F, POU5F1, ZNF398, ZNF281, ETV3L, NCDN, DDX47, YARS2, STRAP, MORF4L1, FOXH1, OAZ2, PIWIL2, RHNO1, NUDT15, PHC1, C2CD5, CSTF2, KAT7, WBP11, FLVCR1, HESX1, TERF1,
API5, ANGEL2, SINHCAF, ZNF589, C1orf52, AKIRIN1, POU5F1B, PHB2, JADE1, LIN28A, RBPJ, BICD1, RALA, ZNF408, PCNX2, RAB3GAP2, BTF3L4, DCP1B, MDN1, AGO1, MLF2, FBXO28, ZNF732, SERBP1, TNRC6A,
RNF2, SEPHS1, ZSCAN10, TMEM39B, UBFD1, CCDC77, INO80D, ZMYM1, C16orf89, CEBPZ, KLHL7, YBX3, TNPO3, ZBTB3, AMER1, EMG1, AKAP3, LEFTY1, ZXDB, ALG6, YAE1, GDPD2, UBL7, USP5, PBDC1,
RARRES2, SPINDOC, SNRPN, ZWILCH, ACSBG1, SETD4, PALB2, ACVR2B, NDUFAF7, GPR19, PGRMC1, LRGUK, TGS1, DNMT3B, RNF220, MRPL51, KLKB1, ZNF708, CLDN18, SFRP2, PMF1-BGLAP, FKBP4, BEND3, MIDN, PPP1CC,
LSS, SNRNP40, NOP2, DPPA4, TLL2, KPNA6, USP44, KLRG1, ARID3B, BABAM1, NUTM1, FAM124A, LMO3, LRRC40, SNIP1, BORCS5, LRAT, ZNF195, YTHDF2, PODXL, RPS26, DENR, TRIM54, MTA3, PHF8,
HARBI1, SLC16A1, DNM1L, ZNF143, DLEU7, SEMA6A, CLDN6, ZNF384, GTF3C2, CHTOP, TEX10, KRAS, AEN, PLEKHA5, KLHL42, TMEM183A, BBS4, SYT2, ING4, ZMYM3, TAF1A, WDR75, POLR3G, IPO8, ZNF425,
POU2F1, PALS2, DUSP16, MUTYH, PAXBP1, SELENOH, ZNF691, UBAP2L, EPHA1, LRP6, LRRC41, PPP1R3F, SUMO1, CMAS, SNRPE, DDX11, CUL1, CDYL, DRAXIN, FILIP1, MAGOHB, AKAP7, GNB3, M6PR, BCL9,
C12orf57, RAD51AP1, DESI2, ANOS1, PMF1, CCDC71, YTHDF3, ZC3HC1, MRM2, TRIM59, RAB40A, CHST10, NKAIN1, ZNF724, EPHX3, C12orf60, ETNK1, HEATR1, PIANP, ISCA1, FAM20A, COXFA4, TCF7L1, NLGN3, ZNF232,
GNPAT, MMP23B, FAM161A, ATN1, TGIF1, SET, TXNRD2, NUP35, CREBL2, RBM10, HNRNPU, TMEM88, GNL2, TMEM266, SMIM20, ATG16L1, NONO, CAPN11, UBE2NL, UNC119B, ZNF649, IWS1, TMA7, OPN3, MYOZ3,
URB2, TVP23A, FNTA, TCEANC2, TMEM177, ESYT3, GLMN, FAM90A1, NUFIP1, SOX2, FOXM1, LUC7L, SLC30A6, CZIB, MSH2, GDAP2, RYBP, LARS2, KNOP1, NUP54, BCAT1, CCAR2, GRM2, PIP5K1A, ITSN1,
ZNF669, TPI1, CBLN1, POLR1B, DEAF1, WDR86, RBFOX3, RPL22L1, PHF24, PABPN1, BAG4, ZNF496, CAMKV, PDE6G, ZCCHC17, LBP, DUSP12, ALG10, DRC2, CHERP, MIOS, SKIL, VAT1L, FBXO36, ZNF20,
KCNG3, PROSER1, ZNF35, WNK3, ZNF850, SMS, MT1X, UTP20, TYW3, SNURF, TNFRSF8, CACNB2, ETV3, RASL12, NASP, TSPAN11, CDC26, ORC1, EFCAB10, PROM1, ALPL, NSL1, PRPS1, WDR3, ABHD12B,
GMEB1, LRRC8A, UQCRH, PLAA, IGLON5, ZFAND5, ACTR3B, VASH2, DPH2, MAK16, SCG3, ZNF75A, TXNDC12, CHST7, NVL, ZBED1, CLDN10, SPIN3, GRIK1, DHX9, ZNF738, CDK4, MTMR9, ZFHX2, SSBP3,
CRY2, ORC4, RRS1, GALR2, MFGE8, UBP1, GTPBP8, NIF3L1, IL34, NUTF2, NDUFV1-DT, CEL, FKBP1B, PCDHGA8, DHCR24, PIPOX, METTL25, RBM34, CRB2, PSMB4, GSPT2, TENT5B, SART3, FRAT2, MKRN1,
ZNF90, POLR3D, FAM131B, EBNA1BP2, CACHD1, LDHB, PRPF19, JPH3, LRRN2, CA14, RANBP3, H2AC4, MUC12, HRNR, TULP3, RRP1B, GPR162, GCSH, PSIP1, ZNF92, ADAMTS8, DNAJB6, GRM8, SCLY, ADPRS,
TRIM71, MYRFL, CYB5R2, SARNP, ADSS2, EYA3, FGD4, TMEFF1, PTCH1, SMARCD1, RHBDL3, YBX1, ZNF154, TYRO3, PANK1, AASS, NUP205, CAVIN4, YBEY, SYN1, SH3GL1, UNC13A, COL18A1, CFAP298, TNRC6B,
TIMP4, GOLT1B, MIS18A, PPP1R1A, EXTL2, TMEM130, CYP26A1, ZNF674, NR6A1, DHX36, GPA33, GNG4, SF3A3, DHX57, ATXN7L1, H3-3A, EIF3I, ZNF697, XKR8, LCTL, SIPA1L2, ZNF66, NUCKS1, PARS2, MEAF6,
TRIM6, RGS5, SRRM1, SHISA9, VPS72, DNAJC25, NECAP1, RCOR2, INTS1, RPSA, ITGB1BP2, PAPOLG, PNPLA4, SLC35B4, RPF1, STOX2, ABHD17B, ENHO, FTCD, TMEM178A, ZBED11, ILF2, ARMC9, AIDA, ZNF814,
ZNF124, NUDT10, RUVBL1, FABP3, RSPO1, IGDCC4, FZD5, CSNK2A3, NRDC, SLC19A2, ZC4H2, SURF6, CCDC74A, TRIM61, THAP1, UPF3B, CWC22, CXADR, TAF9B, PTPRO, HPD, RHD, IL17RD, GNG3, ZNF597,
ALX3, FANCL, SCN4B, YWHAQ, DLEC1, HIP1, ZNF202, PDPN, MEX3A, TMEM41B, AP1S2, PNMA3, EXOSC3, PPP1R8, L1TD1, MED21, LRRC4, C12orf43, CSNK2A1, MCPH1, ZNF273, RNF20, CENPF, ISG20L2, TSPAN6,
FGFBP3, ZNF875, COL14A1, MED22, STMP1, PMAIP1, LYPLA2, SFRP1, ZNF282, FRZB, TEK, AIMP2, TAF1B, DCHS2, EFNA4, AMH, TCOF1, CUX2, LTA4H, NRN1L, XRCC5, SLC8A2, CROCC, NFE2L3, PRICKLE1,
SALL4, MCF2, MACF1, VKORC1L1, RBM4, PRAG1, PRKAR1B, MAP2, SLC25A15, PLP1, TUBB8, MRPL42, IFRD1, RPS6KC1, C3orf38, TET1, ZNF84, SOCS1, AMBRA1, STON1, FAM234B, BEX3, CNTNAP2, TRIML2, MARCKSL1,
RPSA2, CHD7, NANOG, YRDC, ITGA7, FBXL14, NT5DC2, GPATCH2, UTP25, CCZ1, LINGO1, TLCD3B, TIGAR, PRPF40A, HSBP1, RSPH10B, EARS2, ALKAL2, STK38L, PMEL, ZNF775, PTGIS, PRODH, SMG5, KCTD10,
YKT6, NOL6, SCML2, CACNA2D2, DCAF15, BRWD3, EIF1B, GRIA4, ZSCAN21, ZNF684, ZNF93, ANGPTL1, SCHIP1, RCE1, AEBP2, SERPING1, QTRT2, CECR2, ZNF26, CNOT7, MTMR7, LCA5L, LBH, DNMT3A, CNIH3,
SMG7, DNAH14, HMGA1, DLGAP3, GPATCH4, MRPS21, RAB40AL, SLC25A38, SEC61A2, CHRNB2, NRARP, COPG2, KDM4A, HEMK2, TMEM151B, MEIOC, RGPD1, TIMM8A, SMU1, TBC1D15, LILRB3, RASL11B, ZNF587B, TMEM132B, NKX3-2,
ABCG4, PYM1, TKT, ZNF483, CTPS2, PRDX1, GPC4, SLC39A10, EMILIN3, STRADB, PARP1, UCK2, DCTN5, HSPH1, ATPAF1, PTPRB, ZNF670, GPRASP3, ERCC6L, SLC25A13, KYAT1, SECISBP2, GDAP1L1, SLF1, SYT13,
DNAH11, ITFG2, GABPA, ACVR2A, HAUS6, RCBTB1, RLIM, TADA1, SNX27, COL6A6, NFYB, CPSF3, PLEKHJ1, ALPK3, ELOF1, STK35, ZIC2, WIPF3, ZNF200, SSC4D, GOLGA6A, KIF5C, SIRT1, METTL13, FLT1,
CHGB, RBPMS2, HNRNPK, CELF1, RP1L1, SIKE1, LRRC47, OSBPL11, CCNT2, SBSPON, PAXIP1, LIX1, UTP11, GRIK5, DHX33, COA7, SCG5, C1orf74, CEP78, THY1, NDUFAB1, DEDD, GET4, ZCCHC12, RIMBP2,
PSMD1, PEG3, SP4, KIF4B, ZNF513, TEAD4, USP19, DDX18, AMMECR1, B3GAT2, B3GALT1, TM4SF18, MYO3B, SALL2, NDC1, LRP4, PPP2R2A, TTYH1, HNRNPLL, TMEM74, CHRDL1, CEBPZOS, RFWD3, FZD7, NACC1,
FAM184B, IDH1, GLI1, SSTR2, TAS2R14, KCNMB4, SLC1A2, SBK1, MIER2, SPSB2, TAS2R20, CTNNB1, TRIT1, KRT222, METTL1, HAPLN1, SCO1, CABP1, TMEM69, RESF1, MRPS9, SPIN1, CAND1, ORC2, PTH1R,
NUB1, EIF1AX, MED14, EXTL3, SNCAIP, SMYD5, ABHD16B, LRRC19, TXLNG, GAPDH, NUTM2G, TTF1, CSDE1, DCLK1, LARGE2, FGD5, MGST3, PUM3, RND2, COPS7A, ZC3H13, ZNF551, PNRC2, LAG3, RCN2,
CBS, ATP1A2, NCAPD2, MEX3D, ARHGEF9, TCEA1, METTL8, GPR143, BRSK2, PRH2, PYCR2, PPP2R1A, CLVS1, GABRB3, ZNF559, TMEM170A, TRIM17, ARL6IP1, CDO1, WEE1, DIAPH2, APOE, XPR1, DGUOK, PSMD10,
TAS2R31, ZNF746, SPTBN2, SNRPB, ZDBF2, CCDC181, CAAP1, M1AP, INA, LINC02912, C1orf122, ARFGEF1, PSMD13, CC2D2A, ENAH, RCAN2, COL24A1, MPP2, NCAN, COL11A1, GJC3, KHDRBS1, FEZ1, RBAK, PGBD5,
SFXN5, HNRNPA1, VAMP1, ADCY10, SMARCC1, HYAL2, GPR75, CELF5, ADD2, RASL10B, GTF2I, DAGLB, GABARAPL1, USP51, ZBTB39, B3GALT5, ZNF48, KLHL4, LRRN1, CDC7, RBMXL1, BFAR, POU3F1, CDK13, TEDC2,
ZNF257, MUC6, ROR1, CCZ1B, RAB3B, MAD2L2, MINDY2, PLCH1, URB1, ZNF778, ZNF235, ZNF208, GPM6B, TIA1, HAPLN4, RGPD2, AIRIM, RARS1, NAP1L3, HCN4, ASNSD1, GCC2, PURG, GNG5B, KDR,
TTI2, PPIAL4D, IGF2BP3, CDC25A, DAGLA, PSMA2, USF1, CXCL14, BSCL2, MRPS35, DYNC1LI1, CTSV, HPCA, CDK9, SFPQ, RBM8A, MTMR8, FUBP3, JARID2, LINC01465, TSPAN18, ATIC, EAF1, SLCO1A2, GNAO1,
GADD45G, SAP130, HELLS, SIAH1, SMO, XTBD1, RAC1, RPAP1, WDR12, B4GALNT3, PTGES3, SEMA4C, CCDC138, RGMA, SPX, SIX5, PEX5, ZNF239, SSRP1, TRIM46, CAPN6, INTS13, OLFM1, NAE1, TFCP2,
GPN2, UBE2S, CYP2S1, ARMCX2, ZSWIM4, ZNF462, DENND5B, FOXO4, ZMYM4, GARIN1B, EFNA2, SF3A1, ARRDC1-AS1, POMK, LRRC8B, USP28, CSNK1G2, ADIPOR2, PALM3, ZNF219, C3orf49, NUP133, GART, ASH2L, FZD3,
MARCHF7, COPS7B, AGPAT5, METTL21A, NEFH, ADCY2, PRDX6, MRPL3, MAOB, ARID1A, JAM2, FDFT1, LILRA6, NIFK, CPT2, RBM14, IHO1, ENTR1, NDUFA9, TMSB15A, TEX14, GPRC5B, ZNF786, THOP1, LRRC61,
BEST4, GTF3C4, ZIC5, LPAR3, NUDC, SLC2A3, KCNT2, KLHL12, CASTOR3P, PTPRN, CRABP1, SHQ1, GFPT2, ZNF423, IL17RB, PIAS4, SETMAR, GPATCH2L, THBS2, GNG5, BEX2, SOX10, CYP2E1, KIF5A, ZCCHC4,
ADGRG2, NTPCR, ITPKB, MRC1, RAB28, PMS1, C1orf198, HEPH, PTPRZ1, SLC25A18, SLC35C1, GSG1, PALM2AKAP2, KIF4A, WDR18, FBN3, DNAH3, ZSCAN2, UNC79, VSNL1, CALN1, NAP1L2, SF3B4, RNPS1, OLFM2,
CTXN1, LZTS3, DERA, CHST6, GPR63, NUDT11, GRIN3A, NELL2, HSF2BP, DCPH1, TLE1, CNTN2, GTF2A2, TUBB2B, LRRC70, WFIKKN1, CTRL, OBSCN, MMP24, TUBB2A, RAG1, POLA2, PRKCSH, ANKRD24, SUMO3,
FBLL1, PDGFRA, ZSCAN25, PTAR1, PHF23, GPX1, SSBP3-AS1, MEX3B, POLR1D, SLC25A44, KCTD6, CXCL12, SMIM19, LHX2, TNFRSF11A, SLCO5A1, VPS33A, FOXA3, WIPI2, TBPL1, PIMREG, TNNI3K, MKLN1, ZKSCAN7, CDCA7L,
CTSK, KIAA0319L, SLC16A9, GJA1, CARNMT1, FZD2, MAGI2, INTS7, DISP3, PAK1, ADAMTS4, XPO1, RFC3, KDM2B, CYP4X1, CLTRN, SLC2A14, ZBTB49, GPC3, TSR1, FZD9, DCHS1, LEFTY2, MT1F, ADGRA3,
ZFP41, CHN1, ZNF182, KDM8, GPR27, GAP43, GRM4, DNAJC8, UCN, ALDH9A1, SYNGR3, TRDMT1, DLG3, MAGI1, ZNF578, ZNF485, RPA2, WDR48, ONECUT1, SLC37A3, FLAD1, ZNF660, FLG, SLC5A6, NAP1L1,
SUCLA2, PRKAB2, TRIM2, NLGN4X, VANGL2, AGO3, ZXDA, CGNL1, LRRC34, C2CD4C, SMIM12, MYT1L, ZNF426, GOLGA6D, NAALAD2, ADAMTS9, FNBP1L, MUCL3, SUGT1, PEG10, CREB1, POGK, PACRGL, EIF4E2, ZNF788P,
PDE4B, FBXO21, CSKMT, WDR44, INMT, SEPTIN7, ZNF616, RBPMS, NXPH3, RIC3, PHGDH, MCL1, DNAAF5, BFSP1, GDAP1, KCNC1, ZNF566, HMGCR, TOPORS, KRTCAP3, ACSM1, S100PBP, GYG2, GDF1, PAICS,
PROCA1, MLEC, N4BP1, PRCC, ALOX12, NTS, SHISA2, ZNF416, DBN1, HHIPL1, PCDHB5, RHCE, ITM2B, CD27, NUDT1, IL12RB2, MEIOB, CHST4, MGST1, SAMD1, PRR22, USP24, ERICH2, MED28, ZNF10,
FXYD6

Low expression (1209):
ZNF410, TRIM7, AGGF1, ZNF707, WASHC3, TNRC18, C4orf33, RBM12B, FBRS, PBX2, CAT, SIRT2, FBXL8, SQOR, OBI1, PIGH, THUMPD2, MLLT6, UBXN1, EID1, ABHD15, BCO2, HSF4, FBXL17, RXRB,
TAPBP, COG1, RAB22A, PPARA, CSRP1, DAZAP2, TMEM106C, ATP5F1EP2, ZNF436, SLC25A28, OXSM, ALPK1, KLHDC10, GGNBP2, IGIP, LNPEP, TSLIG3C, NCOA6, CAMTA2, ASXL1, KCTD18, PSME1, BLOC1S3, CNP, CRYGS,
NSMCE2, PTGR3, PRADC1, TMEM9B, ATF6B, AGER, RING1, PRKAA1, CCDC57, BTN3A2, ATP5F1E, CYB561D1, STX16, CNTD1, STX5, MIDEAS, DENND4A, AKR7A2, COMMD3, SUCLG1, SUN2, HERC3, NMNAT1, R3HDM2, MFSD11,
PEX11B, CPNE1, ARMC7, TANGO2, POLH, ASCC2, CLK4, SEL1L, SLU7, TMUB2, TSHZ1, CYTH1, GFM2, GRB2, HCFC2, GALK2, CCDC167, PHYKPL, WHAMM, CALCOCO2, SRRM5, ACBD4, COMMD3-BMI1, ZHX1, PRR14,
EOLA1, ASB8, SAR1B, VPS29, ADK, PPP1R9B, REV3L, C14orf93, BNIP1, ANKRD27, FAM161B, FBXO7, LIN37, PLEKHM1, ATAD2, SS18, AGFG2, YAF2, SDHA, UFL1, JOSD1, IRAK4, TAFAZZIN, EML3, CKLF,
GSS, NDUFB8, JUNB, MED7, SMIM29, ENTPD5, DYM, SCFD2, SLC66A2, SRPRA, C2CD2L, MR1, SCAPER, POP4, TBC1D10B, FKBP6, TRADD, LENG1, FRYL, LNPK, ALKBH6, P4HB, SUSD6, VTI1A, SBF1,
RNFT1, FAM3A, EPG5, OSGIN2, NAGA, TIFA, TINF2, MBNL1, TMEM267, MBNL2, ARFGAP3, SIL1, TFEB, TYK2, SERINC3, NADSYN1, RNF19A, ANXA2R, ATOSA, MXD1, SHKBP1, SNAP29, ETV2, NECAB3, PPIP5K1,
AKT1, ETFB, MEGF9, FBXO4, TNIP1, ZSWIM1, SSR4, HMGCL, BMI1, IK, PIGS, MANEA, TRAPPC9, SMPD2, C5orf24, SFI1, RAI1, VPS11, CBX4, STN1, HINT3, ATP5MC1, TTLL3, LRRC23, MTMR4,
PRELID3B, FYTTD1, RABGGTA, FAAP24, GINM1, CDK2, C6orf89, KDM1B, ACOX1, ACSL1, MARCHF5, ACTR10, NDUFAF3, CCNH, RELA, RMC1, IKBKG, TEX264, SLC38A10, SEC31B, ZHX3, NBN, FBXL3, STAC3, ZHX1-C8orf76,
IL10RB, PSME2, ZNF487, JRKL, NAA20, SYNE3, FN3KRP, MIF4GD, INAFM1, ZMAT5, MLX, NUCB2, SMG9, E2F1, MAPK14, IDH3A, KMT5A, FBXL20, CSNK2B, CCND3, DHRS1, MRPL40, GOLGA2, IRF2, DNAJB12,
ISL2, CCDC183, SLC11A1, RBM12B-AS1, OTX1, MICAL2, CASP4, TYW2, RGS9BP, C1QTNF3, PURA, ZBTB22, RECQL5, ADCK5, EFCAB11, PITRM1, DUSP18, SPAG4, ARID4A, RPL36AL, DSN1, GOLGA1, CUL9, ZFYVE19, S100A1,
PAF1, MIR1199, CTDSP1, VPS13D, SPRYD3, ANP32B, COG5, LRRC57, ARAP1, SYNE4, CREBRF, PBK, POLR2J3, ERBIN, TBC1D10A, NUMB, CLTB, SPOP, IDH3G, TDP1, SEC22A, MXD3, GIPR, TMEM161B, SPPL2A,
RTF2, KIF5B, RAPGEF6, FBXO9, CHURC1, GPD1L, SLC39A11, VAMP7, CISD3, ALAD, ATG2B, SLK, ITFG1, OGFR, ERN1, TEX2, DNAJC5, LZTR1, TUBB1, EPC1, KLHL8, SLC10A3, SLC51A, MYH9, DDIT4,
PDSS2, MIR3654, PRPSAP1, PLD6, ATP6AP1, HIBCH, PIGB, CUL2, NAPG, NSA2, CANX, ANKRD54, USP47, DNAJB14, PITX1-AS1, EXOC3, HARS1, RPS6KA4, DCAF11, RNF103, SAMD9, PCIF1, PTPN1, POLK, SLC25A16,
ZZEF1, INTS12, SDHB, TRAF3, DCAF6, TRIM52, SREK1IP1, ANKRD36C, ERCC5, RBIS, H3-3B, LRRC37A2, MIEN1, ATG16L2, SAP30L, LRRC46, FBXO34, RSAD1, TMEM141, C6orf47, ZNF276, LEO1, CCDC125, HIPK3, TMEM175,
STIM1, FCHSD2, DTNBP1, RHBDD1, IFI44, CXCL8, FOXD4L1, IMPG2, SPRYD7, RAD51C, ABHD14B, NOXRED1, AGPAT3, ZNF337, TMEM62, AMFR, CUX1, ZFAND1, UBL4A, CRYL1, TRIM25, TUBGCP6, RER1, VAPA, CPT1A,
ITPRID2, BECN1, RALBP1, NFKB1, MRPS28, TACO1, SDF4, LIN54, DIO1, TEX261, BAD, CCNY, INPP5K, CPEB3, GALK1, WIPF2, RPL11, NDRG3, ACSF2, IFI35, GTPBP2, KHNYN, CHMP2A, RNF6, RAP1GDS1,
BLTP2, MYO18A, MICU1, IER3IP1, ABHD2, NCOA7, MTRNR2L12, HMGXB3, MAMSTR, STK10, KIFC2, DELE1, POLR2J2, LINC00999, CBFA2T2, RSRC1, APPBP2, MTMR3, CARINH, LRRC37A, HM13, ERCC1, VRK3, EIF1, SLC25A35,
ANKRD12, ARL6IP5, LRP10, NFIX, MDP1, EOLA2, SP2, D2HGDH, GK5, PARP9, MTDH, ATF5, SETD3, GOLM2, NDST2, ZNF2, INO80B, ZFAND2B, GALE, NDUFV1, RETSAT, VPS13B, CMC4, NIN, TCF19,
SMDT1, LMBRD2, FITM2, SOCS7, LYSMD3, CDKN3, TRIP11, SDF2L1, ZNF654, PLEKHF2, ERAP2, MYH7B, B2M, CCDC159, PPP1R15A, PPP6R2, OSBPL2, MFSD1, NF2, CNTROB, ZNF335, COQ6, H3-5, CDC27, CYB5R3,
CDC45, ZFP36, CNPPD1, HP1BP3, GYS1, IRF1, KIFAP3, HYCC2, APOL6, SLC35D4, LSM11, RETREG3, PMM1, CCDC7, NDUFAF8, COPB1, LETMD1, ALOX5AP, PRR15L, AGBL2, OSR2, ADAM32, CDK5RAP3, SLC35B2, DECR1,
BTN3A3, BEST1, OXR1, MTMR6, AP4E1, MFN2, PAAF1, EIF3J, MRPL58, ECH1, CHRAC1, ITCH, RNF181, VPS13C, RAB4B, VMAC, HDDC3, ABCA7, OGFOD3, POFUT1, NBR1, PGBD4, FNIP1, RMDN3, LINC01588,
RANBP9, SMAD2, HLA-G, TK1, STAT5B, NDUFAF2, NCOA4, ERGIC3, NUDT18, DTX3L, TP53INP2, EFHD2, GBF1, HEMK1, SCRN2, ZNF576, TOX4, EFR3A, CLEC16A, GSDMD, ARSA, ERMARD, OGFOD2, RCOR1, RNF169,
RBL2, ACYP1, ENTPD6, BTBD9, GUCA1B, ERO1A, C19orf47, TIGD6, TP53I13, IBTK, PIGZ, BORCS6, DAP, ATP5PD, BLVRB, DNAJC1, ANKRD49, TRMT2B, LRR1, TMEM214, CERCAM, DLX1, MKNK1, DCLRE1C, NOP9,
NELFCD, CYB5R4, NPR3, USP30, NBPF8, FLT3LG, ELP4, TICAM1, STAT2, AP3B1, VPS26B, B4GALT1, FAM50A, CEP57L1, BTN3A1, SHARPIN, ZCWPW2, VPS28, TMEM107, G6PD, EDEM1, CD164, KCNMB3, CBX8, PTPN18,
EXOC6, ZNF641, NAPB, CDKN2C, THAP6, HADHB, PTGES3L-AARSD1, SYTL3, AP5S1, CASP7, TAP1, WDR97, KGD4, BRI3BP, IFIH1, SNX11, RNF123, MTPAP, MKRN3, CHAD, CORIN, HOXC6, CLDN20, SULT1B1, FOXD2,
TCTN3, PILRB, SKAP2, ZNF524, DNASE2, CWC25, CARS2, FBH1, TOM1L2, HDAC10, PSMB8, HAUS5, IFT46, NAPA, RNF14, WDR41, GPSM2, KLF13, HNRNPF, ANKRD13A, DNAJC9, TSSK4, SLC30A4, CMTR1, NBPF20,
LYRM2, PIGX, NPHP4, SNX14, PRICKLE4, MAPKBP1, PNPO, IRF9, RAB40B, NELFE, FAM120A, NSRP1, PLA2G15, WHR1, DCTN3, PPP2R5D, MAN2B2, MTG2, MGAT1, DNAJC17, STK38, TEP1, PBLD, NFKBIL1, MOB3A,
CLPB, RGL2, ITSN2, PDS5A, STARD3, FANCM, STK4, THOC2, ZFYVE26, POC5, STX7, ARPC4-TTLL3, APOBEC3B, PEX3, ZMAT2, PANK4, ABHD16A, RWDD1, RTTN, ETFDH, ZNF280D, LRRC59, MROH1, OTUD6B, ELF4,
SARS1, TMEM86B, PSMB9, DNAJC21, ASB16, LRRC28, TMEM87B, CDKN2D, FOXO3, FOXD4, PCGF5, TIRAP, CANT1, HTRA2, RAB6A, CTSA, SNX29, ENGASE, ZRSR2P1, SPDYA, SLC10A7, NSF, UBE2J1, RDH13, ABCB8,
FRMD8, SHFL, USP35, SNF8, PPIF, ZCWPW1, ARHGAP11B, WBP2, SLC35B1, RIOK3, ZNF436-AS1, TMEM50B, H3C4, NR2C2, BCKDHA, POLR3GL, NNT, CDAN1, NUCB1, PARP16, SS18L1, PDE8A, HELQ, DDHD2, FBXO38,
CEP250, SLC27A4, MRPL53, CBR1, CPTP, RAP1A, EPM2AIP1, ANKRD20A3P, ANKRD20A4P, ZNF474, POTEJ, TTLL13, HOXB3, LVRN, MYO1A, KCNE5, TNS4, ZNF717, CARD16, HOXC9, ZNF572, HOXC10, AK9, FBXO8, XRCC4,
VEGFA, VAMP2, FAM91A1, CAMKK2, CHMP3, MAPK3, MOK, UPK3BL1, FAHD2A, TRIM41, MCCC1, RILPL2, SPEN, E2F2, ARHGEF1, UBE2B, CIITA, COMMD8, SLC25A45, NAT9, SPAG1, MPP1, PARP3, FRG1, PRRC1,
AVIL, UBR3, TMEM101, CCDC61, ARMH3, RFXANK, MARF1, AIFM1, TANK, KAT2B, PODNL1, FAM114A2, ZSWIM8, UBALD2, TRPM7, JOSD2, ZFP91, HSD17B1, TNFAIP3, SNHG32, ZNF277, JMJD6, ACAD9, RNF13, BBOF1,
ZNF367, NEK7, NLRC5, PDCD4, PPP3CC, TBC1D9B, DNAJC4, RTEL1, DMXL1, GPATCH11, FOXK2, PRPF6, DCAF7, RPS6KA5, BLTP3A, LRRC58, MOB3C, TRIM74, ZFYVE27, MAN2A2, HEXA, RNH1, SNX16, MACROH2A1, NIPSNAP3A,
RICTOR, BPNT1, VDAC1, TRAPPC11, BCAT2, ZNF438, SLC9A8, SLAIN2, TMEM102, F12, SEC24C, RIPOR1, TMEM14A, SPAG9, SKOR1, CALCOCO1, TTC33, FER, RIPK2, MZF1, DHRS4-AS1, TOGARAM1, SLC25A46, KCTD20, ZFPL1,
TRAM1, ATPSCKMT, MEIS2, DYNLRB1, HOXA2, ANKRD20A2P, ANKRD20A1, TRIM50, PARP15, CD226, SLC3A1, CYP4F11, SLC5A11, GIMAP2, CCDC68, MAGEA3, SLC26A7, FAM186A, GBP4, ASF1B, RPTOR, UBA7, CCPG1, CEP55, BCAP31,
ATOX1, CIDEB, TAOK3, ASB7, CPLANE2, GNAS, CDK5RAP1, CCDC32, CBX7, ACSS2, STXBP5, HINT2, BAG5, RBM22, ETFA, SCAMP2, XRCC1, FARS2, VDR, YTHDC2, PIP4P1, NHLRC3, FAM111A, LIN7B, CHMP1B,
GPAA1, RALGAPA1, MAT2B, VPS50, LMAN2, PIGT, GSTZ1, MMGT1, LRRC14, MPC1, PABIR2, DGAT1, RAB27A, CCNDBP1, TRAPPC13, RNF149, CDC50A, BCAP29, PSEN1, SMTN, PCMT1, KAT2A, APBB3, LENG8, AFG1L,
DDX5, RALY, PAN2, ZNF575, BCL3, CLPTM1, ATP6V1C1, PCYT2, SNX6, SLC26A4, NAA10, PSMD9, DLD, TMBIM1, EHBP1L1, CEP104, STX8, MAPK1, ANXA4, PSMF1, EBAG9, PRKAR2A, SP100, AGAP5, IRX5,
UQCRQ, FBXO3, SRP68, SUZ12, PTRH2, DPH1, FBXL4, DMAC2L, CMPK1, GABPB2, BLOC1S5-TXNDC5, IFIT2, DERL1, CHMP6, EYS, ZNF584, C4A, PPP1R11, KLF10, GSTK1, POC1B, ENDOD1, GMEB2, CFAP206, EHD1,
SETD7, CYB5R1, PPP1R3E, TACC1, TRIM8, CATSPER2, ORMDL2, NCOA3, MYCBP2, BICD2, SEC24B, SLC35A4, NADK, TAPT1, CRTC3, SIRT7, ZNF800, POMT2, TEPSIN, ALG14, DNASE1L1, OXA1L, EPOP, EIF1AD, DUS1L,
DAD1, SFXN4, PLEKHM2, SLC39A7, CCNE2, TMEM64, ANKRD52, HOXA6, LINC01590, CSTA, CLEC2B, ST8SIA5, C9orf152, DDO, CYP4F3, SLC2A4RG, JAK1, FAH, SSH2, EZH1, PARP10, IFIT1, MPPE1, ZKSCAN1, NIM1K,
LYG1, BLTP1, HECA, EML2, RMDN1, PACS1, CBX6, EXOC1, ATP6V1E1, SERINC4, IMPA1, RUBCN, CATSPERH, MYL12B, PSMG2, YIF1A, ANKRA2, ZNF70, UFD1, CHMP4B, ATG7, GNPDA2, HIRIP3, LMF2, CHD3,
MRGBP, DRC10, SNX3, PLP2, MBNL3, TUBG1, ABHD3, ARID1B, C17orf100, LDHA, IFI27L1, BDP1, CNIH1, CES2, METTL23, RAB24, RNF213, SPAG8, GBA1, CCDC97, PCK2, LMO7, FLOT1, INSIG2, SHOX2,
SZT2, SLC35E1, MRPL21, PAK2, FANCE, RBM39, NARF, IMMP2L, PJA2, DRG2, EMC1, DICER1, EFCAB7, BORCS8-MEF2B, GGA3, TSPYL1, ZMYND11, MFSD8, OSBPL7, C22orf39, BCL2L2, TUBG2, TMEM161A, RPL26L1, ANXA11,
TLE2, CUL7, DHRS7, CORT, CDK19, PRIMPOL, DUSP28, DXO, HGS, GRN, FCSK, SKA2, TVP23B, MATCAP2, PI4KA, NDUFAF1, TMEM94, COMT, AATF, WIPI1, SSR1, UHMK1, STK3, VSIR, SLC16A6,
YIPF3, FAM120B, AP3M1, BCL2L15, PARP14, AFTPH, CCDC17, CHMP4A, SOS2, FOXRED1, RAB4B-EGLN2, CYC1, GCAT, HOXA11, TEX29, TG, ALOXE3, RNLS, ZNF311, TXK, HIGD1B, HOXB6, HOXB7, HOXB4, DRICH1,
FAM27D1, HOXC8, GARIN5A, IL1RN, TMLHE, GON7, PTRH1, CSNK1D, VEGFB
